GO term: renal vesicle induction
Species: Mus musculus
Database: Gene Ontology annotations
Description: Signaling at short range between cells of the ureteric bud terminus and the kidney mesenchyme that positively regulates the formation of the renal vesicle.
Identifier: GO:0072034
Synonyms: nephron induction; positive regulation of nephron formation
Parent terms: is a developmental induction; is a positive regulation of kidney development; is a positive regulation of animal organ morphogenesis; is a positive regulation of morphogenesis of an epithelium
Regulates: positively regulates renal vesicle formation
Aspect: biological process
Evidence codes: IDA direct assay; IMP mutant phenotype

Genes annotated directly (3):
- Sox8 (SRY (sex determining region Y)-box 8): involved in, IMP PMID:21212101
- Sox9 (SRY (sex determining region Y)-box 9): involved in, IMP PMID:21212101
- Wnt4 (WNT family member 4): acts upstream of or within, IDA PMID:11507767
